Organism: Xenopus laevis
Source: Gene Ontology annotations
Aspect: cellular component
Evidence codes: IEA electronic annotation; ISS sequence or structural similarity

Genes annotated directly (4):
- gon7.L: part of, IEA
- gon7.S: part of, IEA
- tp53rk.S (TP53 regulating kinase S homeolog): part of, IEA
- osgep.L (O-sialoglycoprotein endopeptidase L homeolog): part of, IEA; ISS

GO term: EKC/KEOPS complex
A protein complex involved in t6A tRNA modification. For example, in Saccharomyces cerevisiae the complex contains Bud32p, Kae1p, Gon7p, Cgi121p, and Pcc1p.
Identifier: GO:0000408
Synonyms: endopeptidase-like kinase chromatin-associated protein complex; KEOPS/EKC complex; kinase, putative endopeptidase and other proteins of small size protein complex
Parent terms: is a transferase complex
